SOK2 (Sok2p)
Saccharomyces cerevisiae, TFLink, small-scale evidence

Targets (17):
- ADY2 (Ady2p): array technology/partial DNA sequence identification by hybridization,northern blot [Yeastract]; PMID 24170807, 15229222, 16880382
- TPO2 (spermine transporter): array technology/partial DNA sequence identification by hybridization,chromatin immunoprecipitation array,northern blot [Yeastract]; PMID 15229222, 17638031, 20385592, 16880382, 24170807
- ERG28 (Erg28p): array technology/partial DNA sequence identification by hybridization,chromatin immunoprecipitation array,reverse transcription pcr [Yeastract]; PMID 20385592, 17638031, 16880382, 24068973, 24170807, 16449570
- POX1 (acyl-CoA oxidase): array technology/partial DNA sequence identification by hybridization,northern blot [Yeastract]; PMID 22042577, 15229222, 24170807
- GSY2 (glycogen (starch) synthase GSY2): array technology/partial DNA sequence identification by hybridization,tag visualisation by enzyme assay [Yeastract]; PMID 22042577, 20385592, 16880382, 15221454, 24170807
- MSN4 (stress-responsive transcriptional activator MSN4): array technology/partial DNA sequence identification by hybridization,chromatin immunoprecipitation array,northern blot [Yeastract]; PMID 15343339, 20385592, 17638031, 15229222, 16880382, 24170807
- SIR2 (NAD-dependent histone deacetylase SIR2): western blot [Yeastract]; PMID 24170807, 25384977
- CTS1 (chitinase): northern blot [Yeastract]; PMID 24170807, 11046133
- GAC1 (protein phosphatase regulator GAC1): array technology/partial DNA sequence identification by hybridization,chromatin immunoprecipitation array,northern blot [Yeastract]; PMID 12399584, 22042577, 15343339, 17638031, 16880382, 8524252 and 2 more
- JEN1 (monocarboxylate/H+ symporter): array technology/partial DNA sequence identification by hybridization,northern blot,tag visualisation by fluorescence [Yeastract]; PMID 24170807, 15229222, 23790185, 16880382
- FLO11 (Flo11p): chromatin immunoprecipitation array,proximity labelling technology,quantitative reverse transcription pcr,tag visualisation by enzyme assay,tag visualisation by fluorescence [Yeastract]; PMID 15466424, 17638031, 16709784, 20333241, 25009286, 17989363 and 2 more
- DIA1 (Dia1p): array technology/partial DNA sequence identification by hybridization,northern blot [Yeastract]; PMID 15229222, 24170807
- ARG1 (argininosuccinate synthase): array technology/partial DNA sequence identification by hybridization,northern blot [Yeastract]; PMID 24170807, 22042577, 15229222, 16880382
- SSA3 (Hsp70 family ATPase SSA3): northern blot [Yeastract]; PMID 8524252, 24170807
- TPK1 (cAMP-dependent protein kinase catalytic subunit TPK1): array technology/partial DNA sequence identification by hybridization,tag visualisation by enzyme assay [Yeastract]; PMID 24530423, 22042577, 24170807
- ICL2 (methylisocitrate lyase ICL2): northern blot [Yeastract]; PMID 15229222, 24170807
- CMK2 (calmodulin-dependent protein kinase CMK2): northern blot [Yeastract]; PMID 15229222, 24170807
